Posterolateral visual area, layer 1
Mus musculus, Enrichr library Allen Brain Atlas

Set type: genes expressed above or below the brain average in a brain structure
Resource: http://www.brain-map.org/

Up-regulated or higher (301):
A2ml1, Abcb6, Abl1, Acss3, Adam12, Adam17, Adpgk, Adrb1, Agmat, Akirin1, Akt2, Allc, Ang, Ankrd42, Ano2, Ap1s2, Areg, Arfgap3, Arhgap17, Arhgap19, Arhgap10, Arhgap32, Asrgl1, Atoh8, Atp6v1e2,
Baz1a, Bcl2a1a, Blvrb, Bsx, Bysl, C11ORF54, C17ORF50, C17ORF58, C17ORF59, C19ORF60, C21ORF2, C3ORF70, Ca4, Cables1, Cacng1, Calhm6, Cand2, Casp7, Casp8, Cav2, Ccdc70, Ccdc86, Ccdc93, Cd300e, Cd34,
Cdh12, Cdh26, Cdt1, Cenph, Cilk1, Cimip2b, Cited2, Cldn9, CLEC18B, Clec4a2, Clec4f, Cntn3, Coch, Crybb1, Csf3r, Ctnnd1, Ctsg, Ahrr, Cyp39a1, Dab2ip, Dact2, Dbt, Dctn6, Ddx19a, Dis3l2,
Dlg1, Dnase1l1, Dusp26, Dusp6, Dydc1, Dym, Eda2r, Efhd2, Egln1, Egr2, Elovl2, Emx1, Epha4, Eps8l3, Fadd, Fam110d, Fam161a, Farp1, Fcer2a, Ferd3l, Fgr, Fibin, Fos, Fosb, Foxs1,
Frmd6, Fst, Fzd10, Gab2, Gadl1, Gal3st1, Galnt7, Gdpd3, Glyctk, Gmeb1, Gnl3, Gpkow, Grb7, Gsc2, Gtf2h4, Gucy1a1, H13, Hand1, Hdac7, Hic1, Higd1c, Hoxa3, Hoxa6, Hoxb3, Hoxc12,
Hoxd12, Hpgds, Hsd3b2, Ifi35, Ikzf2, Il36a, Ing2, Insm2, Ism1, Jsrp1, Kcnn4, Kif15, Kif18b, Kif27, Lat, Lin7a, Llgl2, Lmtk2, Lox, Lrit2, Lrrc32, Lrrc69, Lyrm1, Lysmd4, Lyst,
Gck, Mapk4, Mat2b, Mfap3, Mindy4, Mixl1, Mms22l, Mnx1, Mrpl55, Myo1f, Myrip, Nectin3, Nfatc4, Nmd3, Noc4l, Nptx2, Nr4a1, Nr4a3, Nras, Nudt5, Or13j1, Or9q1, Osbpl10, Otol1, Otub2,
Pak5, Pawr, Pcdh7, Pcdhb4, Pcdhb6, Pck1, Pdp1, Pdzrn3, Per2, Phactr1, Phf1, Phka2, Pigyl, Pik3r5, Pim3, Pla2g4b, Plekha4, Plin2, Rpa2, Pparg, Ppp1r3b, Ppp1r9b, Ppp2ca, Prag1, Psme3ip1,
Psmg3, Ptcra, Ptgs2, Ptpn6, Ptprk, Ptx3, Rab4b, Rars2, Rbm15b, Rfesd, Rgs3, Riok1, Rnase9, Rnaseh1, Rnf214, Rorb, Rptn, Rragd, Rsph6a, Rundc3b, Ryk, S100a9, Saa1, Sack1f, Sbds,
Sbno1, Scn11a, Scnn1a, Sec22a, Serpinf2, Setd4, Sfmbt1, Sfrp4, Siglece, Slamf6, Slc10a7, Slc17a4, Slc17a5, Slc25a43, Slc46a3, Slc52a2, Slc6a18, Slmap, Smox, Snrnp35, Snx9, Spag5, Spata25, Spef1, Spink5,
Sptlc3, Srms, Srpx, Stk40, Susd3, Taar5, Taf5l, Tbc1d19, Tbx4, Tent2, Tes, Tesmin, Tgfbr1, Thbs4, Timm17b, Timm8b, Tmbim4, Tmem138, Tmem17, Tmem45b, Tmem86a, Tmod4, Tnfrsf11a, Tnfrsf19, Tnpo3,
Toe1, Tram1l1, Tssk2, Tyrp1, Ubl5, Ubtd2, Ucma, Upb1, Uts2r, Wnt10a, Wnt9a, Xrcc4, Yipf3, Yju2, Yy1, Zbtb33, Zbtb45, Zc3h10, Zdhhc8, Zfp598, Zfp652, Zmynd19, ZNF282, ZNF334, ZNF35,
ZNF648

Down-regulated or lower (300):
Aamp, Abca2, Abcb10, Acads, Acadsb, Acsl6, Actr1a, Adam11, Adamts10, Adat1, Adgre5, Adgrg1, Aldh1a2, Aldh1l1, Als2cl, Amdhd2, Ano4, Ap2a1, Ap4m1, Apool, Arhgdib, Arrdc5, Asb1, Ate1, Atm,
Atp1a4, Atp1b3, Atp2a2, Baiap2l1, Bcat1, Bcs1l, Bend3, Bend5, Bet1, Bnip2, Boll, Brix1, Brms1l, C12ORF50, C14ORF166, C15ORF41, C1ORF234, C21ORF59, C3ORF20, C7ORF62, Cacna1g, Caprin1, Cd55, Cd5l, Cd79a,
Cds2, Cenpf, Chaf1a, Chd7, Chrna3, Ciz1, Clca2, Cldn10, Cldn12, Cldn7, Cma1, Cmpk2, Cmtm5, Cmtm8, Cntn2, Coq7, Crtc3, Cryab, Cryba2, Cs, Ctns, Ctrl, Ctsd, Cyb561d2, CYP2F1,
Cyp51, Dapl1, Dcp1b, Dcstamp, Dgcr2, Dgka, Dhfr, Dhrs1, Dhrs7c, Disp2, Dmrt3, Dnai7, Dnhd1, Dpt, Dynlt5, Eif4enif1, Eif6, Enpp4, Entpd1, Ephb1, Epm2aip1, Eppin, Espl1, Etnk1, Evi2b,
Fabp5, Fads1, Fam162a, FAM90A1, Fbxl13, Fbxo28, Fbxo44, Fbxo8, Fgf17, Fgfr1, Fibp, Fkbp9, Flt1, Ggn, Ghitm, Gjb2, Gjc3, Gli1, Glul, Glyat, Grk2, Gsdma, Gstm4, Gsto1, Gtf2i,
Hapln2, Haus1, Hdac3, Hdgf, Hdc, Hectd4, Hook3, Hoxa5, Hs6st2, Ier3ip1, Ift52, Il17rc, Il1b, Il27ra, Immp2l, Impg2, Itga5, Jam2, Kcnn3, Kdelr2, KIAA0040, Kidins220, Klhl24, Krt5, Kyat1,
Lingo4, Liph, Lonp2, Lpo, Lrat, Lsamp, Ly6g6d, Ly75, Map6d1, Mapk6, Mark4, Mboat1, Mcm8, Mefv, Metap1d, Mettl27, Mgmt, Mmachc, Mobp, Mrps15, Ms4a7, Mtss1, Mtss2, Myh4, Myl6b,
Napepld, Nat8l, Nbas, Ncapg2, Nck2, Ndufs1, Nfatc1, Nfyc, Nhp2, Nlrp9b, Npr2, Nr1d2, Nrg4, Ntf5, Nup93, Omp, OR3A3, Or6k2, Ovca2, P2ry1, Pacs2, Paqr6, Parp9, Pcyt2, Peli3,
Pi15, Pi4k2b, Pigb, Pik3r3, Pik3r4, Pkia, Pnpo, Poc1b, Pole3, Polr3e, Pphln1, Ppm1n, Ppp3r2, Prr5l, Prune2, Ptbp2, Pwp1, Qki, Rab13, Rai14, Rassf8, Rassf9, Rbm4, Reep4, Reps1,
Rftn1, Rit1, Rnf14, Rnf216, Rpain, Rpl18a, Rpn2, Sar1b, Sars1, Sat1, Sav1, Sbno2, Sema6d, SERPINB1, Setd7, Sfswap, Sfxn2, Sh3bp5, Slc22a12, Slc25a5, Slc26a5, Slc35e1, Slc38a1, Slc5a11, Slc6a15,
Slc7a6, Spata22, Spesp1, Spopl, Srebf1, St7, St8sia1, Stoml2, Styxl1, Sulf1, Tars2, Tcf7l1, Teddm1a, Tektl1, Tex261, Tfap4, Thnsl1, Tifa, Timcc, Tkt, Tmbim1, Tmem163, Tmem8b, Tmem94, Top1mt,
Troap, Tspan7, Uap1, Ube2q2, Ube2v2, Ufc1, Upk3a, Uqcrc2, Usp54, Vipr2, Vmo1, Vps50, Wdr46, Wdr55, Wfdc5, Wipi2, Ythdf2, Zcrb1, Zfand2a, Zfand2b, Zfhx3, Zfp263, Zfp276, Zfp30, Zfx
